# GO0048712 negative regulation of astrocyte differentiation

Organism: Rattus norvegicus
Source: miEAA, miRWalk GO mature

microRNAs (1):
- rno-miR-34a-5p
